detection of chemical stimulus involved in sensory perception of smell (GO:0050911)
Mus musculus, miEAA, GO Annotations indirect mature

microRNAs (20):
mmu-miR-128-3p, mmu-miR-1894-5p, mmu-miR-1949, mmu-miR-205-5p, mmu-miR-328-3p, mmu-miR-331-3p, mmu-miR-3572-3p, mmu-miR-466f-3p, mmu-miR-466q, mmu-miR-467f, mmu-miR-486a-5p, mmu-miR-486b-5p, mmu-miR-669c-3p, mmu-miR-669f-3p, mmu-miR-693-5p, mmu-miR-694, mmu-miR-7013-3p, mmu-miR-7056-5p, mmu-miR-712-5p, mmu-miR-7663-3p
